negative regulation of T cell migration
Homo sapiens, Gene Ontology annotations

Any process that stops, prevents or reduces the frequency, rate or extent of T cell migration.

Identifier: GO:2000405
Synonyms: negative regulation of T lymphocyte migration; negative regulation of T-cell migration; negative regulation of T-lymphocyte migration
Parent terms: is a negative regulation of lymphocyte migration; is a regulation of T cell migration
Regulates: negatively regulates T cell migration
Child terms with annotated genes: negative regulation of T cell extravasation (1)
Aspect: biological process
Evidence codes: IBA biological aspect of ancestor; IDA direct assay; IMP mutant phenotype; ISS sequence or structural similarity

Genes annotated directly (6):
- CD200 (CD200 molecule): involved in, ISS (part of negative regulation of inflammatory response to antigenic stimulus)
- RIPOR2 (RHO family interacting cell polarization regulator 2): involved in, IMP PMID:23241886
- CD69 (CD69 molecule): involved in, IDA PMID:37039481
- APOD (apolipoprotein D): involved in, IDA PMID:18842892
- CD200R1 (CD200 receptor 1): involved in, ISS (part of negative regulation of inflammatory response to antigenic stimulus)
- LRCH1 (leucine rich repeats and calponin homology domain containing 1): involved in, IMP PMID:28028151; IBA

Further genes annotated to more specific terms (1):
IL27RA
